Organism: Bos taurus
Source: Gene Ontology annotations
Aspect: biological process
Evidence codes: IEA electronic annotation

Genes annotated directly (2):
- MET (MET proto-oncogene, receptor tyrosine kinase): involved in, IEA
- HGF (hepatocyte growth factor): involved in, IEA

Further genes annotated to more specific terms (2):
AKT1, PARK7

GO term: negative regulation of hydrogen peroxide-mediated programmed cell death
Any process that stops, prevents or reduces the frequency, rate or extent of hydrogen peroxide-mediated programmed cell death.
Identifier: GO:1901299
Synonyms: down regulation of hydrogen peroxide-mediated programmed cell death; down-regulation of hydrogen peroxide-mediated programmed cell death; downregulation of hydrogen peroxide-mediated programmed cell death
Parent terms: is a negative regulation of programmed cell death; is a regulation of hydrogen peroxide-mediated programmed cell death
Regulates: negatively regulates hydrogen peroxide-mediated programmed cell death
Child terms with annotated genes: negative regulation of intrinsic apoptotic signaling pathway in response to hydrogen peroxide (2)
